Organism: Mus musculus
Source: Enrichr library MGI Mammalian Phenotype Level 4 2024
Set type: genes associated with a phenotype
Resource: http://www.informatics.jax.org/

Genes (18):
- Lum (lumican)
- Sh3pxd2b (SH3 and PX domains 2B)
- Tead1 (TEA domain family member 1)
- Tgfb2 (transforming growth factor, beta 2)
- Chst5 (carbohydrate sulfotransferase 5)
- Ccdc180 (coiled-coil domain containing 180)
- Col8a2 (collagen, type VIII, alpha 2)
- Dpt (dermatopontin)
- Bmp4 (bone morphogenetic protein 4)
- Adam17 (a disintegrin and metallopeptidase domain 17)
- Adipor1 (adiponectin receptor 1)
- B3gnt7 (UDP-GlcNAc:betaGal beta-1,3-N-acetylglucosaminyltransferase 7)
- Frem1 (Fras1 related extracellular matrix protein 1)
- Lgr4 (leucine-rich repeat-containing G protein-coupled receptor 4)
- ZNF469
- Wdr45 (WD repeat domain 45)
- Kera (keratocan)
- Egfr (epidermal growth factor receptor)

Gene set: Decreased Cornea Thickness MP:0005543
